Organism: Homo sapiens
Source: ChEA3 tissue library, hematopoietic
Content: genes co-expressed with the factor in samples of this tissue

Co-expressed genes (300):
SSTR2, PDE4C, DRAXIN, TCF23, MOGAT3, RIMS2, CA5A, DACT3, MOBP, NPFFR1, CFAP221, PCDHB1, HAMP, ZNF382, SH2D3A, GLB1L3, TSPAN10, ZNF843, TLCD2, SULT2A1, TSLIG3C, MAS1, PLA2G4C, CHST6, SLC29A4,
ZNF774, RBM22P2, PLPP2, USHBP1, TACC2, AC016712.1, CA6, MYH7B, AC073065.3, DENND2A, HAP1, VSTM4, KIR3DX1, P2RX5-TAX1BP3, RP11-286N22.8, SLC28A2, CFAP74, FBXO27, PYGM, YWHAQP5, C2orf92, LIPG, GGT6, ADAM29, GPR83,
SYNPO2L, ADAMTS4, SAMD5, EML1, BMPR1A, MTND4P30, EFCAB12, CATSPERG, IQANK1, SLC16A10, FER1L4, CCDC40, OPA3, SLC1A6, MARVELD3, CMB9-22P13.1, ARPIN, MGAT4C, ZNF713, KCNJ5, CACNG8, DISP2, RP11-382D8.5, GDA, TFAP4,
PRKN, SPIRE2, ZBTB8B, SCRG1, IYD, CTD-2547L16.3, DNAL1, RP1-296G17.3, CPT1C, SCN3B, WTIP, KCNK3, KCTD19, MOCS3, DAPK2, ITIH5, PROSER3, SHISAL2A, KLC3, Z97634.3, HMGB1P39, C3orf70, MYO15A, PCDHA9, HES2,
ALDH8A1, SLC7A14, MDS2, RP11-484L7.1, RPLP0P2, ZNF556, GHR, PRSS27, GREB1, HSPA4L, SIGLEC11, LGI1, ONECUT3, A1BG, RP11-15G8.1, CYP4F8, RFTN2, CACNA1A, KCNH6, MAPT, CORIN, PGBD5, FBLIM1, ATP6V0D2, L2HGDH,
CTB-159G17.3, FITM2, UQCRHL, ADGRF1, ASB18, PCDHA4, PTGR2, AC004824.1, AC004824.2, GALR1, NANOG, ARHGEF4, CDKL5, ZNF716, OPRD1, CCR4, CHST5, AC110926.4, SYP, CTC-543D15.1, WNT9B, DSG3, SLC52A1, ZNF793, RNF207,
PLA2G4D, HERC2P8, FBXO48, RP5-961K14.2, TMEM130, ZNF519, HUNK, ZBTB8A, PTPN3, KSR2, TYRO3, ZNF969P, RERG, FFAR2, MPLKIP, ACTR3C, BNIP3P28, COLEC12, WFDC1, SLC1A2, HRG, ZIM3, HERC2P5, CTRC, PCDHGA8,
ACBD7, NR1I3, SLC51A, MANSC1, SHISA9, CA14, SVOP, DNAH7, FGF13, CCNB3P1, SLC24A2, RP11-58E21.1, CYP3A43, C5AR2, HSD17B2, PPP5D1P, PIGR, TNNT2, SCIN, HCAR1, TRIM73, MYCBPAP, ZNF383, SLC14A2, MPV17L,
PRELP, GEMIN6, GTF2IRD2, NOS1, OTUD7B, CCDC27, PRR27, TRPV3, PHLDB1, DFFB, AS3MT, CHRNB4, PCDHA10, PRR19, ATCAY, PDP2, CELA2A, TNFRSF9, LRRC36, BCAS4, ODAPH, FARP1, ZFR2, TMEM266, AP4S1,
FFAR4, GTF2IRD1, AC005281.1, GIN1, DDX25, EFCAB5, AGBL4, CATSPERB, STMND1, LASP1NB, PKD1L2, MAPK13, CTC-281F24.3, TMEM52B, MRPS17P1, RP11-44F14.1, PSPN, CCDC30, CYP3A5, CX3CL1, MYT1L, TMEM145, RP11-77H9.1, F2RL3, TMEM169,
SPATA6L, CAPS, ZNF674, ZNF554, LRRC74B, KCNJ6, REXO1L1P, CNDP1, SYT5, RIPPLY3, PDLIM3, ACOXL, SOX13, FLT3LG, AC009967.3, FUT2, RP11-354K4.1, SERPINA10, ZNF483, DMC1, LRMDA, ZNF527, BNIP3P37, ETFBKMT, MTFMT,
CSTL1, PLCD3, NRXN3, AL354828.1, AKR1D1, GPR157, CCL16, AACS, PRSS40A, RND1, GALNT16, DENND2C, ALDH1L1, KIF6, PLXDC1, SLC47A1, LRRC74BNL, LYPD5, IFT22, ARHGAP28, ADGRG2, LEP, KCNE4, TTYH1, ZNF385C

Transcription factor: ZFP14 (ZFP14 zinc finger protein)
